autosomal recessive spinocerebellar ataxia 14
Homo sapiens, Rat Genome Database disease ontology annotations

An autosomal recessive cerebellar ataxia that is characterized by delayed psychomotor development, severe early-onset gait ataxia, eye movement abnormalities, cerebellar atrophy on brain imaging, and intellectual disability and that has material basis in homozygous mutation in the SPTBN2 gene on chromosome 11q13.

Identifier: DOID:0080058
Synonyms: autosomal recessive cerebellar ataxia, spectrin-associated, 1; SCAR14; SPARCA1; spinocerebellar ataxia, SPTBN2-related
Parent terms: is a autosomal recessive cerebellar ataxia
Evidence codes: IAGP association of genotype and phenotype

Genes annotated directly (2):
- PRKCG (protein kinase C gamma): IAGP from ClinVar PMID:25741868
- SPTBN2 (spectrin beta, non-erythrocytic 2): IAGP from ClinVar; IAGP from OMIM; IAGP from ClinVar PMID:25741868; 2 more
